GO term: extracellular structure organization
Species: Homo sapiens
Database: Gene Ontology annotations
Description: A process that is carried out at the cellular level which results in the assembly, arrangement of constituent parts, or disassembly of structures in the space external to the outermost structure of a cell. For cells without external protective or external encapsulating structures this refers to space outside of the plasma membrane, and also covers the host cell environment outside an intracellular parasite.
Identifier: GO:0043062
Synonyms: extracellular structure organisation; extracellular structure organization and biogenesis
Parent terms: is a cellular component organization
Child terms with annotated genes: extracellular matrix organization (218); intercellular bridge organization (2)
Aspect: biological process
Evidence codes: TAS traceable author statement

Genes annotated directly (1):
- TGFBR1 (transforming growth factor beta receptor 1): involved in, TAS PMID:9759503

Further genes annotated to more specific terms (219):
ADAM10, ADAM15, ADAM8, ADAMTS1, ADAMTS10, ADAMTS12, ADAMTS13, ADAMTS14, ADAMTS15, ADAMTS16, ADAMTS17, ADAMTS18, ADAMTS19, ADAMTS2, ADAMTS20, ADAMTS3, ADAMTS4, ADAMTS5, ADAMTS6, ADAMTS7, ADAMTS8, ADAMTS9, ADAMTSL1, ADAMTSL2, ADAMTSL3,
ADAMTSL4, ADAMTSL5, APLP1, APP, ATP7A, BMP1, CCDC80, CCN3, CLASP1, CLASP2, CMA1, COL10A1, COL11A1, COL11A2, COL12A1, COL13A1, COL14A1, COL15A1, COL16A1, COL17A1, COL18A1, COL19A1, COL1A1, COL1A2, COL22A1,
COL23A1, COL24A1, COL27A1, COL28A1, COL2A1, COL3A1, COL4A1, COL4A2, COL4A3, COL4A4, COL4A5, COL4A6, COL5A1, COL5A2, COL5A3, COL6A5, COL6A6, COL7A1, COL8A1, COL8A2, COL9A1, COL9A2, COL9A3, COLEC12, COLGALT1,
COLGALT2, COLQ, COMP, CREB3L1, CRTAP, CTSG, CTSK, CTSS, CTSV, CYP1B1, DAG1, DDR2, DMP1, DPT, ECM2, EFEMP2, ELANE, ELN, EMILIN1, ENG, EXOC8, FBLN1, FBLN5, FBN1, FERMT1,
FLOT1, FLRT2, FMOD, FURIN, GAS6, GFOD2, GPM6B, GREM1, HAS1, HAS2, HAS3, HMCN1, HPN, HPSE2, IBSP, ITGA2, ITGB1, KIF9, KLK4, KLK5, KLK7, LAMC1, LOX, LOXL1, LOXL2,
LOXL3, LOXL4, LTBP4, LUM, MANSC4, MARCO, MATN1, MATN2, MATN3, MATN4, MFAP4, MIA, MMP1, MMP10, MMP11, MMP12, MMP13, MMP14, MMP15, MMP16, MMP17, MMP19, MMP2, MMP20, MMP21,
MMP23B, MMP24, MMP25, MMP26, MMP27, MMP28, MMP3, MMP7, MMP8, MMP9, MPV17, MYH11, MYO1E, NDNF, NF1, NID1, NID2, NOXO1, NPHS1, NPNT, NTN4, OPTC, OSGIN1, OTOL1, P3H4,
P4HA1, PAPLN, PHLDB1, PHLDB2, PLG, PLOD1, PLOD2, PLOD3, POSTN, PRICKLE1, PRSS1, PRSS2, PXDN, QSOX1, QSOX2, RAMP2, RECK, SCX, SERPINF2, SERPINH1, SH3PXD2B, SLC39A8, SMOC1, SMOC2, SPINK5,
SPINT1, SPOCK2, ST7, SULF1, SULF2, TEX14, TGFB1, TGFB2, TGFBI, TGM2, THSD4, TLL1, TLL2, TMPRSS6, TNXB, TPSAB1, VIT, WASHC1, WT1
